GO term: negative regulation of phosphatase activity
Species: Bos taurus
Database: Gene Ontology annotations
Description: Any process that decreases the rate or frequency of phosphatase activity. Phosphatases catalyze the hydrolysis of phosphoric monoesters, releasing inorganic phosphate.
Identifier: GO:0010923
Parent terms: is a regulation of phosphatase activity; is a negative regulation of dephosphorylation; is a negative regulation of hydrolase activity
Aspect: biological process
Evidence codes: ISS sequence or structural similarity

Genes annotated directly (2):
- CHP1 (calcineurin like EF-hand protein 1): involved in, ISS
- URI1 (URI1 prefoldin like chaperone): involved in, ISS
